Organism: Pseudomonas aeruginosa PAO1
Source: iModulonDB, dataset precise411
Method: independent component analysis of an RNA expression compendium
Expression variance explained: 0.23%

Member genes:
- exbB1 (PA0198): transporter ExbB [Intracellular trafficking, secretion, and vesicular transport]
- exbD1 (PA0199): biopolymer transport protein ExbD [Intracellular trafficking, secretion, and vesicular transport]
- PA0845: neutral ceramidase [Carbohydrate transport and metabolism]
- PA1415: hypothetical protein [Function unknown]
- folE2 (PA1674): GTP cyclohydrolase I [Coenzyme transport and metabolism]
- PA1675: hypothetical protein [Function unknown]
- PA1747: hypothetical protein
- PA1748: enoyl-CoA hydratase [Lipid transport and metabolism]
- PA2117: hypothetical protein
- PA2125: aldehyde dehydrogenase [Energy production and conversion]
- PA2500: major facilitator superfamily transporter [Inorganic ion transport and metabolism]
- PA3310: hypothetical protein [Function unknown]
- PA3336: major facilitator superfamily transporter [Amino acid transport and metabolism]
- lecB (PA3361): fucose-binding lectin PA-IIL [Function unknown]
- PA3457: hypothetical protein [Function unknown]
- PA3459: glutamine amidotransferase [Amino acid transport and metabolism]
- PA3573: major facilitator superfamily transporter [Amino acid transport and metabolism]
- potD (PA3610): polyamine ABC transporter substrate-binding protein PotD [Amino acid transport and metabolism]
- PA3612: hypothetical protein [Function unknown]
- PA4350: hypothetical protein [Function unknown]
- PA4351: acyltransferase [Lipid transport and metabolism]
- PA4355: major facilitator superfamily transporter [Amino acid transport and metabolism]
- xenB (PA4356): xenobiotic reductase [Energy production and conversion]
- PA5229: hypothetical protein [Function unknown]
- PA5428: transcriptional regulator [Transcription]
- PA5474: metalloprotease [Function unknown]

iModulon: Uncharacterized-2 iModulon
Category: Uncharacterized
